Phenotype: Nail dystrophy
Organism: Homo sapiens
Source: Human Phenotype Ontology gene annotations
Onychodystrophy (nail dystrophy) refers to nail changes apart from changes of the color (nail dyschromia) and involves partial or complete disruption of the various keratinous layers of the nail plate.
Identifier: HP:0008404
Synonyms: Dystrophic nails; Onychodystrophy; Poor nail formation
Parent terms: is a Abnormal nail morphology
Child terms with annotated genes: Dystrophic toenail (21); Dystrophic fingernails (33)

Genes with this phenotype in their diseases (130):
- AAGAB (alpha and gamma adaptin binding protein): Punctate palmoplantar keratoderma type 1 (ORPHA:79501, very rare)
- ABCA1 (ATP binding cassette subfamily A member 1): Tangier disease (OMIM:205400); Tangier disease (ORPHA:31150, frequent)
- ABCA12 (ATP binding cassette subfamily A member 12): Lamellar ichthyosis (ORPHA:313, very frequent)
- ACD (ACD shelterin complex subunit and telomerase recruitment factor): Hoyeraal-Hreidarsson syndrome (ORPHA:3322, frequent); dyskeratosis congenita, autosomal dominant 6 (OMIM:616553); Dyskeratosis congenita (ORPHA:1775, very frequent)
- AIRE (autoimmune regulator): Autoimmune polyendocrinopathy type 1 (ORPHA:3453, occasional); autoimmune polyendocrine syndrome type 1 (OMIM:240300, 35/72)
- ALOX12B (arachidonate 12-lipoxygenase, 12R type): Lamellar ichthyosis (ORPHA:313, very frequent)
- ALOXE3 (arachidonate epidermal lipoxygenase 3): Lamellar ichthyosis (ORPHA:313, very frequent)
- ANAPC1 (anaphase promoting complex subunit 1): Rothmund-Thomson syndrome type 1 (OMIM:618625, 2/10)
- AP1S3 (adaptor related protein complex 1 subunit sigma 3): psoriasis 15, pustular, susceptibility to (OMIM:616106)
- ASPRV1 (aspartic peptidase retroviral like 1): Lamellar ichthyosis (ORPHA:313, very frequent)
- ATL1 (atlastin GTPase 1): neuropathy, hereditary sensory, type 1D (OMIM:613708)
- ATP2A2 (ATPase sarcoplasmic/endoplasmic reticulum Ca2+ transporting 2): Acrokeratosis verruciformis of Hopf (ORPHA:79151, very frequent)
- ATP6V1B2 (ATPase H+ transporting V1 subunit B2): autosomal dominant deafness - onychodystrophy syndrome (OMIM:124480, 3/3)
- ATR (ATR checkpoint kinase): familial cutaneous telangiectasia and oropharyngeal predisposition cancer syndrome (OMIM:614564, 1/12)
- BANF1 (barrier to autointegration nuclear assembly factor 1): Nestor-Guillermo progeria syndrome (OMIM:614008, 1/2)
- CD151 (CD151 molecule (Raph blood group)): epidermolysis bullosa simplex 7, with nephropathy and deafness (OMIM:609057)
- CD28 (CD28 molecule): Sézary syndrome (ORPHA:3162, frequent)
- CDSN (corneodesmosin): peeling skin syndrome 1 (OMIM:270300, 1/4)
- COL14A1 (collagen type XIV alpha 1 chain): Punctate palmoplantar keratoderma type 1 (ORPHA:79501, very rare)
- COL17A1 (collagen type XVII alpha 1 chain): Late-onset junctional epidermolysis bullosa (ORPHA:79406, frequent); Intermediate generalized junctional epidermolysis bullosa (ORPHA:79402, frequent); epidermolysis bullosa, junctional 4, intermediate (OMIM:619787, 2/2); 2 more
- COL7A1 (collagen type VII alpha 1 chain): Autosomal recessive generalized dystrophic epidermolysis bullosa, severe form (ORPHA:79408, frequent); Recessive dystrophic epidermolysis bullosa inversa (ORPHA:79409, frequent); Localized dystrophic epidermolysis bullosa, nails only (ORPHA:158676, very frequent); 10 more
- COX7B (cytochrome c oxidase subunit 7B): linear skin defects with multiple congenital anomalies 2 (OMIM:300887, 1/4)
- CSTA (cystatin A): peeling skin syndrome 4 (OMIM:607936, occasional)
- CTC1 (CST telomere replication complex component 1): cerebroretinal microangiopathy with calcifications and cysts 1 (OMIM:612199, 5/13); Dyskeratosis congenita (ORPHA:1775, very frequent)
- CTLA4 (cytotoxic T-lymphocyte associated protein 4): Sézary syndrome (ORPHA:3162, frequent)
- CTNNB1 (catenin beta 1): Acrofacial dysostosis, Weyers type (ORPHA:952, very frequent)
- CTSC (cathepsin C): Papillon-Lefèvre syndrome (ORPHA:678, frequent)
- CYP4F22 (cytochrome P450 family 4 subfamily F member 22): Lamellar ichthyosis (ORPHA:313, very frequent)
- DCLRE1B (DNA cross-link repair 1B): dyskeratosis congenita, autosomal recessive 8 (OMIM:620133, 1/3)
- DKC1 (dyskerin pseudouridine synthase 1): dyskeratosis congenita, X-linked (OMIM:305000, 3/3); Hoyeraal-Hreidarsson syndrome (ORPHA:3322, frequent); Dyskeratosis congenita (ORPHA:1775, very frequent)
- DNA2 (DNA replication helicase/nuclease 2): Rothmund-Thomson syndrome type 4 (OMIM:620819, 6/7)
- DNAJC21 (DnaJ heat shock protein family (Hsp40) member C21): bone marrow failure syndrome 3 (OMIM:617052)
- DSG1 (desmoglein 1): palmoplantar keratoderma i, striate, focal, or diffuse (OMIM:148700, 1/1)
- DSP (desmoplakin): cardiomyopathy, dilated, with wooly hair, keratoderma, and tooth agenesis (OMIM:615821, occasional); arrhythmogenic cardiomyopathy with wooly hair and keratoderma (OMIM:605676, 1/2)
- ERCC2 (ERCC excision repair 2, TFIIH core complex helicase subunit): trichothiodystrophy 1, photosensitive (OMIM:601675)
- EVC (EvC ciliary complex subunit 1): Acrofacial dysostosis, Weyers type (ORPHA:952, very frequent)
- EVC2 (EvC ciliary complex subunit 2): Acrofacial dysostosis, Weyers type (ORPHA:952, very frequent)
- FGFR2 (fibroblast growth factor receptor 2): Apert syndrome (ORPHA:87, occasional)
- FLNA (filamin A): otopalatodigital syndrome type 1 (OMIM:311300)
- FOCAD (focadhesin): liver disease, severe congenital (OMIM:619991, 1/14)
- FOXN1 (forkhead box N1): T-cell immunodeficiency, congenital alopecia, and nail dystrophy (OMIM:601705); T-cell lymphopenia, infantile, with or without nail dystrophy, autosomal dominant (OMIM:618806, 10/25)
- FOXP3 (forkhead box P3): Immune dysregulation-polyendocrinopathy-enteropathy-X-linked syndrome (ORPHA:37042, occasional)
- GABBR1 (gamma-aminobutyric acid type B receptor subunit 1): neurodevelopmental disorder with language delay and variable cognitive abnormalities (OMIM:620502, 1/4)
- GJA1 (gap junction protein alpha 1): Autosomal dominant palmoplantar keratoderma and congenital alopecia (ORPHA:1010, very frequent)
- GJB2 (gap junction protein beta 2): KID syndrome (ORPHA:477, frequent); autosomal dominant keratitis-ichthyosis-hearing loss syndrome (OMIM:148210)
- GJB6 (gap junction protein beta 6): KID syndrome (ORPHA:477, frequent); Clouston syndrome (OMIM:129500); Hidrotic ectodermal dysplasia (ORPHA:189, frequent)
- GRHL2 (grainyhead like transcription factor 2): nail and teeth abnormalities-marginal palmoplantar keratoderma-oral hyperpigmentation syndrome (OMIM:616029, 6/6)
- GSN (gelsolin): AGel amyloidosis (ORPHA:85448, very rare)
- HOXC13 (homeobox C13): ectodermal dysplasia 9, hair/nail type (OMIM:614931, 3/3)
- IKBKG (inhibitor of nuclear factor kappa B kinase regulatory subunit gamma): Hypohidrotic ectodermal dysplasia with immunodeficiency (ORPHA:98813, occasional); Incontinentia pigmenti (ORPHA:464, frequent); incontinentia pigmenti (OMIM:308300)
- IL36RN (interleukin 36 receptor antagonist): psoriasis 14, pustular (OMIM:614204, 4/16)
- ITGA3 (integrin subunit alpha 3): epidermolysis bullosa, junctional 7, with interstitial lung disease and nephrotic syndrome (OMIM:614748, 3/3)
- ITGA6 (integrin subunit alpha 6): Junctional epidermolysis bullosa with pyloric atresia (ORPHA:79403, occasional); junctional epidermolysis bullosa with pyloric atresia (OMIM:226730)
- ITGB4 (integrin subunit beta 4): Epidermolysis bullosa simplex with pyloric atresia (ORPHA:158684, occasional); Junctional epidermolysis bullosa with pyloric atresia (ORPHA:79403, occasional); Intermediate generalized junctional epidermolysis bullosa (ORPHA:79402, frequent); 3 more
- JUP (junction plakoglobin): Naxos disease (OMIM:601214)
- KDF1 (keratinocyte differentiation factor 1): ectodermal dysplasia 12, hypohidrotic/hair/tooth/nail type (OMIM:617337, 5/6)
- KIF15 (kinesin family member 15): 21q22.11q22.12 microdeletion syndrome (ORPHA:261323, occasional)
- KMT2D (lysine methyltransferase 2D): choanal atresia-athelia-hypothyroidism-delayed puberty-short stature syndrome (OMIM:620186, 1/9)
- KRT1 (keratin 1): Ichthyosis hystrix of Curth-Macklin (ORPHA:79503, frequent)
- KRT14 (keratin 14): epidermolysis bullosa simplex 1A, generalized severe (OMIM:131760, 1/1); Localized epidermolysis bullosa simplex (ORPHA:79400, very rare); Naegeli-Franceschetti-Jadassohn syndrome (ORPHA:69087, frequent); 4 more
- KRT16 (keratin 16): pachyonychia congenita 1 (OMIM:167200, 1/1); Pachyonychia congenita (ORPHA:2309, very frequent)
- KRT17 (keratin 17): pachyonychia congenita 2 (OMIM:167210, 4/4); Pachyonychia congenita (ORPHA:2309, very frequent)
- KRT5 (keratin 5): epidermolysis bullosa simplex 1A, generalized severe (OMIM:131760, 1/1); Epidermolysis bullosa simplex with circinate migratory erythema (ORPHA:158681); Localized epidermolysis bullosa simplex (ORPHA:79400, very rare); 4 more
- KRT6A (keratin 6A): pachyonychia congenita 3 (OMIM:615726, 3/3); pachyonychia congenita 1 (OMIM:167200, 1/1); Pachyonychia congenita (ORPHA:2309, very frequent)
- KRT6B (keratin 6B): pachyonychia congenita 4 (OMIM:615728); pachyonychia congenita 2 (OMIM:167210, 4/4); Pachyonychia congenita (ORPHA:2309, very frequent)
- KRT85 (keratin 85): ectodermal dysplasia 4, hair/nail type (OMIM:602032, 8/8)
- KRT86 (keratin 86): monilethrix-1 (OMIM:158000)
- LAMA3 (laminin subunit alpha 3): Severe generalized junctional epidermolysis bullosa (ORPHA:79404, occasional); laryngo-onycho-cutaneous syndrome (OMIM:245660, 6/6); Intermediate generalized junctional epidermolysis bullosa (ORPHA:79402, frequent); 2 more
- LAMB3 (laminin subunit beta 3): Severe generalized junctional epidermolysis bullosa (ORPHA:79404, occasional); Intermediate generalized junctional epidermolysis bullosa (ORPHA:79402, frequent); junctional epidermolysis bullosa Herlitz type (OMIM:226700); 1 more
- LAMC2 (laminin subunit gamma 2): Severe generalized junctional epidermolysis bullosa (ORPHA:79404, occasional); Intermediate generalized junctional epidermolysis bullosa (ORPHA:79402, frequent); junctional epidermolysis bullosa Herlitz type (OMIM:226700)
- LIPN (lipase family member N): Lamellar ichthyosis (ORPHA:313, very frequent)
- LORICRIN (loricrin cornified envelope precursor protein): Keratoderma hereditarium mutilans with ichthyosis (ORPHA:79395, occasional)
- LRP1 (LDL receptor related protein 1): Keratosis follicularis spinulosa decalvans (ORPHA:2340, occasional)
- LSS (lanosterol synthase): Autosomal recessive palmoplantar keratoderma and congenital alopecia (ORPHA:1366, very frequent)
- MAF (MAF bZIP transcription factor): Ayme-Gripp syndrome (OMIM:601088, occasional)
- MARS1 (methionyl-tRNA synthetase 1): trichothiodystrophy 9, nonphotosensitive (OMIM:619692, 1/1)
- MBTPS2 (membrane bound transcription factor peptidase, site 2): Keratosis follicularis spinulosa decalvans (ORPHA:2340, occasional); keratosis follicularis spinulosa decalvans, X-linked (OMIM:308800); IFAP syndrome 1, with or without BRESHECK syndrome (OMIM:308205, 3/13)
- MMP1 (matrix metallopeptidase 1): Autosomal recessive generalized dystrophic epidermolysis bullosa, severe form (ORPHA:79408, frequent)
- MPLKIP (M-phase specific PLK1 interacting protein): trichothiodystrophy 4, nonphotosensitive (OMIM:234050, 1/1)
- MTX2 (metaxin 2): mandibuloacral dysplasia progeroid syndrome (OMIM:619127, 2/7)
- MVK (mevalonate kinase): porokeratosis 3, disseminated superficial actinic type (OMIM:175900, occasional)
- NAF1 (nuclear assembly factor 1 ribonucleoprotein): pulmonary fibrosis and/or bone marrow failure syndrome, telomere-related, 7 (OMIM:620365, 1/5)
- NECTIN1 (nectin cell adhesion molecule 1): Cleft lip/palate-ectodermal dysplasia syndrome (ORPHA:3253, frequent)
- NFKB2 (nuclear factor kappa B subunit 2): Deficiency in anterior pituitary function-variable immunodeficiency syndrome (ORPHA:293978, frequent)
- NFKBIA (NFKB inhibitor alpha): Hypohidrotic ectodermal dysplasia with immunodeficiency (ORPHA:98813, occasional)
- NHEJ1 (non-homologous end joining factor 1): Cernunnos-XLF deficiency (OMIM:611291, 1/1)
- NHP2 (NHP2 ribonucleoprotein): dyskeratosis congenita, autosomal recessive 2 (OMIM:613987, 2/2); dyskeratosis congenita, autosomal recessive 1 (OMIM:224230, 3/3); Dyskeratosis congenita (ORPHA:1775, very frequent)
- NIPAL4 (NIPA like domain containing 4): Lamellar ichthyosis (ORPHA:313, very frequent)
- NLRP1 (NLR family pyrin domain containing 1): corneal intraepithelial dyskeratosis-palmoplantar hyperkeratosis-laryngeal dyskeratosis syndrome (OMIM:615225, 1/1)
- NOP10 (NOP10 ribonucleoprotein): dyskeratosis congenita, autosomal recessive 1 (OMIM:224230, 3/3); Dyskeratosis congenita (ORPHA:1775, very frequent)
- NPM1 (nucleophosmin 1): Dyskeratosis congenita (ORPHA:1775, very frequent)
- NTRK1 (neurotrophic receptor tyrosine kinase 1): hereditary sensory and autonomic neuropathy type 4 (OMIM:256800)
- PARN (poly(A)-specific ribonuclease): dyskeratosis congenita, autosomal recessive 6 (OMIM:616353, 3/4); Hoyeraal-Hreidarsson syndrome (ORPHA:3322, frequent); Dyskeratosis congenita (ORPHA:1775, very frequent)
- PI4KA (phosphatidylinositol 4-kinase alpha): Combined immunodeficiency-multiple intestinal atresia (ORPHA:436252, very rare)
- PKP1 (plakophilin 1): epidermolysis bullosa simplex due to plakophilin deficiency (OMIM:604536, 1/1); Ectodermal dysplasia-skin fragility syndrome (ORPHA:158668, very frequent)
- PLEC (plectin): Epidermolysis bullosa simplex with pyloric atresia (ORPHA:158684, occasional); Epidermolysis Bullosa Simplex 5D with Nail Dystrophy (OMIM:616487, 2/2); junctional epidermolysis bullosa with pyloric atresia (OMIM:226730); 1 more
- POLD3 (DNA polymerase delta 3, accessory subunit): immunodeficiency 122 (OMIM:620869, 1/2)
- POMP (proteasome maturation protein): keratosis linearis-ichthyosis congenita-sclerosing keratoderma syndrome (OMIM:601952)
- PORCN (porcupine O-acyltransferase): focal dermal hypoplasia (OMIM:305600); Focal dermal hypoplasia (ORPHA:2092, very frequent)
- PPP1R13L (protein phosphatase 1 regulatory subunit 13 like): arrhythmogenic cardiomyopathy with variable ectodermal abnormalities (OMIM:620519, 2/11)
- PQBP1 (polyglutamine binding protein 1): X-linked intellectual disability, Golabi-Ito-Hall type (ORPHA:93947, frequent)
- RBCK1 (RANBP2-type and C3HC4-type zinc finger containing 1): polyglucosan body myopathy 1 with or without immunodeficiency (OMIM:615895, 1/3)
- RECQL4 (RecQ like helicase 4): Rothmund-Thomson syndrome type 2 (OMIM:268400, frequent)
- RNU6ATAC (RNA, U6atac small nuclear): Mendez-Johnson immunoneurologic syndrome (OMIM:621585, 1/1)
- RPA1 (replication protein A1): pulmonary fibrosis and/or bone marrow failure, telomere-related, 6 (OMIM:619767, 1/4)
- RSPO1 (R-spondin 1): palmoplantar keratoderma-XX sex reversal-predisposition to squamous cell carcinoma syndrome (OMIM:610644)
- RTEL1 (regulator of telomere elongation helicase 1): Hoyeraal-Hreidarsson syndrome (ORPHA:3322, frequent); dyskeratosis congenita, autosomal recessive 5 (OMIM:615190, occasional); Dyskeratosis congenita (ORPHA:1775, very frequent)
- SASH1 (SAM and SH3 domain containing 1): pigmentation defects-palmoplantar keratoderma-skin carcinoma syndrome (OMIM:618373, 2/2)
- SAT1 (spermidine/spermine N1-acetyltransferase 1): Keratosis follicularis spinulosa decalvans (ORPHA:2340, occasional)
- SDR9C7 (short chain dehydrogenase/reductase family 9C member 7): Lamellar ichthyosis (ORPHA:313, very frequent)
- SEL1L (SEL1L adaptor subunit of SYVN1 ubiquitin ligase): neurodevelopmental disorder with hypotonia, poor growth, dysmorphic facies, and agammaglobulinemia (OMIM:621068, 1/4)
- SMARCAD1 (SNF2 related chromatin remodeling ATPase with DExD box 1): BASAN syndrome (OMIM:129200, 1/8); palmoplantar keratoderma-sclerodactyly syndrome (OMIM:181600)
- SREBF1 (sterol regulatory element binding transcription factor 1): hereditary mucoepithelial dysplasia (OMIM:158310, occasional); IFAP syndrome 2 (OMIM:619016, 1/12)
- STING1 (stimulator of interferon response cGAMP interactor 1): STING-associated vasculopathy with onset in infancy (OMIM:615934, 6/6)
- SULT2B1 (sulfotransferase family 2B member 1): Lamellar ichthyosis (ORPHA:313, very frequent)
- TERC (telomerase RNA component): Hoyeraal-Hreidarsson syndrome (ORPHA:3322, frequent); dyskeratosis congenita, autosomal dominant 1 (OMIM:127550, 8/10); Dyskeratosis congenita (ORPHA:1775, very frequent)
- TERT (telomerase reverse transcriptase): dyskeratosis congenita, autosomal dominant 2 (OMIM:613989); Hoyeraal-Hreidarsson syndrome (ORPHA:3322, frequent); dyskeratosis congenita, autosomal dominant 1 (OMIM:127550, 8/10); 1 more
- TGM1 (transglutaminase 1): autosomal recessive congenital ichthyosis 1 (OMIM:242300, occasional); Bathing suit ichthyosis (ORPHA:100976, occasional); Lamellar ichthyosis (ORPHA:313, very frequent)
- TINF2 (TERF1 interacting nuclear factor 2): dyskeratosis congenita, autosomal dominant 3 (OMIM:613990, 2/2); Hoyeraal-Hreidarsson syndrome (ORPHA:3322, frequent); Revesz syndrome (OMIM:268130, 2/2); 3 more
- TNFRSF1B (TNF receptor superfamily member 1B): Sézary syndrome (ORPHA:3162, frequent)
- TP63 (tumor protein p63): Rapp-Hodgkin syndrome (OMIM:129400, 1/1); ectrodactyly, ectodermal dysplasia, and cleft lip-palate syndrome 3 (OMIM:604292); ankyloblepharon-ectodermal defects-cleft lip/palate syndrome (OMIM:106260, 3/3); 1 more
- TRPV3 (transient receptor potential cation channel subfamily V member 3): Olmsted syndrome 1 (OMIM:614594)
- TTC7A (tetratricopeptide repeat domain 7A): Combined immunodeficiency-multiple intestinal atresia (ORPHA:436252, very rare)
- TYMS (thymidylate synthetase): digenic dyskeratosis congenita (OMIM:620040, 10/10); Dyskeratosis congenita (ORPHA:1775, very frequent)
- UBE2A (ubiquitin conjugating enzyme E2 A): X-linked intellectual disability, Nascimento type (ORPHA:163956, occasional); intellectual developmental disorder, X-linked, syndromic, Nascimento type (OMIM:300860, 4/8)
- USB1 (U6 snRNA biogenesis phosphodiesterase 1): poikiloderma with neutropenia (OMIM:604173, 1/3); Dyskeratosis congenita (ORPHA:1775, very frequent)
- WNT10A (Wnt family member 10A): Schopf-Schulz-Passarge syndrome (OMIM:224750, 1/1)
- WRAP53 (WD repeat containing antisense to TP53): dyskeratosis congenita, autosomal recessive 3 (OMIM:613988, 2/2); Dyskeratosis congenita (ORPHA:1775, very frequent)
- WRN (WRN RecQ like helicase): Werner syndrome (OMIM:277700, 1/1)
- ZMPSTE24 (zinc metallopeptidase STE24): Mandibuloacral dysplasia with type B lipodystrophy (ORPHA:90154, frequent)

Genes in whose patients this phenotype was looked for and not seen (3):
- KRT14 : epidermolysis bullosa simplex 1B, generalized intermediate (OMIM:131900, 0/5)
- DST : epidermolysis bullosa simplex 3, localized or generalized intermediate, with BP230 deficiency (OMIM:615425, 0/4)
- TP53 (tumor protein p53): bone marrow failure syndrome 5 (OMIM:618165, 0/2)

Further genes annotated to more specific terms (29):
CARS1, LMNA, RETREG1, STAT3, WNK1, DBR1, SMARCE1, KRAS, SCN9A, TARS1, KRT74, RAB7A, HPGD, RUNX2, KIF1A, MAP2K2, DST, BRAF, GTF2E2, ERCC3, HLA-B, GTF2H5, NOTCH1, PERP, RNF113A,
AARS1, ZBTB20, MAP2K1, KLHL24
